Organism: Homo sapiens
Source: Harmonizome dataset Pathway Commons Protein-Protein Interactions
Set type: interacting protein
Association: protein-protein associations from low-throughput or high-throughput protein-protein interaction data
Measurement: association by data aggregation

Genes (17):
MMS19 MKNK1 MAPKAPK3 ARHGAP12 UBC VCP CIAO2B CUL7 MAPK3 MAPK11 CDK4 MAPK1 GSK3B MAPK14 VARS1 OBSL1 MAPKAPK2

Set: DUSP9
dual specificity phosphatase 9. The protein encoded by this gene is a member of the dual specificity protein phosphatase subfamily. These phosphatases inactivate their target kinases by dephosphorylating both the phosphoserine/threonine and phosphotyrosine residues. They negatively regulate members of the mitogen-activated protein (MAP) kinase superfamily (MAPK/ERK, SAPK/JNK, p38), which is associated with cellular proliferation and differentiation. Different members of the family of dual specificity phosphatases show distinct substrate specificities for various MAP kinases, different tissue distribution and subcellular localization, and different modes of inducibility of their expression by extracellular stimuli. This gene product shows selectivity for members of the ERK family of MAP kinases, is expressed only in placenta, kidney, and fetal liver, and is localized to the cytoplasm and nucleus. [provided by RefSeq, Jul 2008] (NCBI Entrez Gene Database, 1852)
Link: http://www.ncbi.nlm.nih.gov/gene/1852
